Organism: Mus musculus
Source: Mouse Genome Informatics, Mammalian Phenotype annotations of single-gene genotypes

Genes whose perturbation gives this phenotype (18):
- Umod (uromodulin): Umod<tm1Kuma>/Umod<tm1Kuma> PMID:15522986
- Arhgdia (Rho GDP dissociation inhibitor alpha): Arhgdia<tm1Ytk>/Arhgdia<tm1Ytk> PMID:10498891
- Lin7c (lin-7 homolog C, crumbs cell polarity complex component): Lin7c<tm1Dsb>/Lin7c<tm1Dsb> PMID:17923534
- Col4a4 (collagen, type IV, alpha 4): Col4a4<m1H>/Col4a4<m1H> PMID:31892712
- Asl (argininosuccinate lyase): Asl<tm1Brle>/Asl<tm1Brle> PMID:22081021
- Pik3c2a (phosphatidylinositol-4-phosphate 3-kinase catalytic subunit type 2 alpha): Pik3c2a<Gt(OST288105)Lex>/Pik3c2a<Gt(OST288105)Lex> PMID:20974805
- Vav3 (vav guanine nucleotide exchange factor 3): Vav3<tm1Xrb>/Vav3<tm1Xrb> PMID:16767097
- Slc4a1 (solute carrier family 4 (anion exchanger), member 1): Slc4a1<tm1Llp>/Slc4a1<tm1Llp> PMID:17409310
- Adm (adrenomedullin): Adm<tm1Hku>/Adm<+> PMID:14620929
- Adcy6 (adenylate cyclase 6): Adcy6<tm1Yich>/Adcy6<tm1Yich> PMID:20466003
- Agt (angiotensinogen): Agt<tm1Afu>/Agt<tm1Afu> PMID:9507198
- Aprt (adenine phosphoribosyl transferase): Aprt<tm1Jat>/Aprt<tm1Jat> PMID:9689017
- Agxt (alanine-glyoxylate aminotransferase): Agxt<tm1Ull>/Agxt<tm1Ull> PMID:17110443
- Braf (B-Raf proto-oncogene, serine/threonine kinase): Braf<tm1Bbd>/Braf<+> PMID:21383153
- Hnf1a (HNF1 homeobox A): Hnf1a<tm1Mya>/Hnf1a<tm1Mya> PMID:8598044; Hnf1a<tm2Mya>/Hnf1a<tm2Mya> PMID:8598044
- Tnfaip2 (tumor necrosis factor, alpha-induced protein 2): Tnfaip2<tm1.1Ohno>/Tnfaip2<tm1.1Ohno> PMID:33722931
- Hp (haptoglobin): Hp<tm1Alev>/Hp<tm1Alev> PMID:19176700
- Vav2 (vav guanine nucleotide exchange factor 2): Vav2<tm1Tnr>/Vav2<tm1Tnr> PMID:17202406

Phenotype: decreased creatinine clearance
decreased rate of the process in which creatine is removed from the blood via renal filtration and its constituent parts degraded
Identifier: MP:0005558
Synonyms: reduced creatinine clearance
Parent terms: is a abnormal renal filtration rate
